# SUCLG2-AS1

Organism: Homo sapiens
Source: Enrichr library lncHUB lncRNA Co-Expression
Set type: genes whose expression correlates most with the named gene across public RNA-seq samples
Resource: https://amp.pharm.mssm.edu/lnchub/

Genes (100):
- NUDT12 (nudix hydrolase 12)
- ZNF844 (zinc finger protein 844)
- KIAA1191 (KIAA1191)
- AFF1 (ALF transcription elongation factor 1)
- PDE1A (phosphodiesterase 1A)
- TMEM245 (transmembrane protein 245)
- PRKAR1A (protein kinase cAMP-dependent type I regulatory subunit alpha)
- HIBADH (3-hydroxyisobutyrate dehydrogenase)
- ARHGEF12 (Rho guanine nucleotide exchange factor 12)
- DBT (dihydrolipoamide branched chain transacylase E2)
- GRAMD1C (GRAM domain containing 1C)
- LMBRD1 (LMBR1 domain containing 1)
- CDC14C (cell division cycle 14C)
- TMEM184C (transmembrane protein 184C)
- PALS1 (protein associated with LIN7 1, MAGUK p55 family member)
- MINDY2 (MINDY lysine 48 deubiquitinase 2)
- BBX (BBX high mobility group box domain containing)
- UMAD1 (UBAP1-MVB12-associated (UMA) domain containing 1)
- SLC25A30 (solute carrier family 25 member 30)
- PDP2 (pyruvate dehydrogenase phosphatase catalytic subunit 2)
- APOOL (apolipoprotein O like)
- PRMT9 (protein arginine methyltransferase 9)
- CMTM4 (CKLF like MARVEL transmembrane domain containing 4)
- ACTR8 (actin related protein 8)
- DTWD2 (DTW motif tRNA-uridine aminocarboxypropyltransferase 2)
- TRAK2 (trafficking kinesin protein 2)
- BTD (biotinidase)
- FYCO1 (FYVE and coiled-coil domain autophagy adaptor 1)
- KCNJ16 (potassium inwardly rectifying channel subfamily J member 16)
- CPEB4 (cytoplasmic polyadenylation element binding protein 4)
- CLN5 (CLN5 lysosomal BMP synthase)
- CPQ (carboxypeptidase Q)
- IVD (isovaleryl-CoA dehydrogenase)
- IMMP2L (inner mitochondrial membrane peptidase subunit 2)
- ACSS3 (acyl-CoA synthetase short chain family member 3)
- ACADM (acyl-CoA dehydrogenase medium chain)
- HTD2 (hydroxyacyl-thioester dehydratase type 2)
- PTPRJ (protein tyrosine phosphatase receptor type J)
- BBS12 (Bardet-Biedl syndrome 12)
- OSBP (oxysterol binding protein)
- OGDH (oxoglutarate dehydrogenase)
- CYP4V2 (cytochrome P450 family 4 subfamily V member 2)
- NR1D2 (nuclear receptor subfamily 1 group D member 2)
- SBF2 (SET binding factor 2)
- C4orf36 (chromosome 4 open reading frame 36)
- ATP6V1D (ATPase H+ transporting V1 subunit D)
- CERT1 (ceramide transporter 1)
- CREBRF (CREB3 regulatory factor)
- NUDT16 (nudix hydrolase 16)
- NDUFS1 (NADH:ubiquinone oxidoreductase core subunit S1)
- FBXL17 (F-box and leucine rich repeat protein 17)
- ACO1 (aconitase 1)
- SIAE (sialic acid acetylesterase)
- ZCWPW2 (zinc finger CW-type and PWWP domain containing 2)
- CREBL2 (cAMP responsive element binding protein like 2)
- SLC30A9 (solute carrier family 30 member 9)
- FNIP2 (folliculin interacting protein 2)
- TMT1A (thiol methyltransferase 1A)
- CHM (CHM Rab escort protein)
- SYNJ2BP (synaptojanin 2 binding protein)
- PPARGC1A (PPARG coactivator 1 alpha)
- DUSP3 (dual specificity phosphatase 3)
- CCPG1 (cell cycle progression 1)
- TMEM192 (transmembrane protein 192)
- RRAGD (Ras related GTP binding D)
- SDC2 (syndecan 2)
- COL4A4 (collagen type IV alpha 4 chain)
- MMUT (methylmalonyl-CoA mutase)
- SMPD1 (sphingomyelin phosphodiesterase 1)
- PLEKHB2 (pleckstrin homology domain containing B2)
- CGNL1 (cingulin like 1)
- TCAIM (T cell activation inhibitor, mitochondrial)
- AUH (AU RNA binding methylglutaconyl-CoA hydratase)
- MCFD2 (multiple coagulation factor deficiency 2, ER cargo receptor complex subunit)
- ZYG11B (zyg-11 family member B, cell cycle regulator)
- POLK (DNA polymerase kappa)
- TBC1D19 (TBC1 domain family member 19)
- ARHGAP24 (Rho GTPase activating protein 24)
- CLYBL (citramalyl-CoA lyase)
- SUCLG2 (succinate-CoA ligase GDP-forming subunit beta)
- LDHD (lactate dehydrogenase D)
- ITFG1 (integrin alpha FG-GAP repeat containing 1)
- NNT (nicotinamide nucleotide transhydrogenase)
- ALDH6A1 (aldehyde dehydrogenase 6 family member A1)
- ACAT1 (acetyl-CoA acetyltransferase 1)
- ATP6V1A (ATPase H+ transporting V1 subunit A)
- DNAJC28 (DnaJ heat shock protein family (Hsp40) member C28)
- PCYOX1 (prenylcysteine oxidase 1)
- MAPDA (N6-Methyl-AMP deaminase)
- NAPEPLD (N-acyl phosphatidylethanolamine phospholipase D)
- NR3C2 (nuclear receptor subfamily 3 group C member 2)
- OGDHL (oxoglutarate dehydrogenase L)
- TCTA (T cell leukemia translocation altered)
- PTGR2 (prostaglandin reductase 2)
- SVIP (small VCP interacting protein)
- LURAP1 (leucine rich adaptor protein 1)
- ZNF441 (zinc finger protein 441)
- BCKDHB (branched chain keto acid dehydrogenase E1 subunit beta)
- RPP14 (ribonuclease P/MRP subunit p14)
- BBOF1 (basal body orientation factor 1)
